IRX1 (iroquois homeobox 1)
Homo sapiens, ChEA3 tissue library, all tissues

Content: genes co-expressed with the factor in samples of this tissue

Co-expressed genes (300):
IRX3, DGKZP1, PEA15, RHOT1P1, GIGYF2, NPAS3, PATL1, ALLC, RP11-318A15.7, CYP21A2, NUS1P2, RPS15AP18, IRX2-DT, AC005086.2, KRABD3, PARD3B, CCDC160, NRBF2P4, GTF2IP5, CHRNA7, RP11-213G2.3, CTD-2218G20.1, RHOT1P3, ADAM20, RNF126,
CDKN1A, IRX2, RBMX2, UBE2Q2P2, ZFPM1, KLHL17, ACR, RNF185, MEX3A, CZIB, IRX5, SOX1, TOP1, SMAD1, ANKRD13B, DTX4, ENKUR, HES5, RP11-283C24.2, PTN, PIP4P1, ZBTB37, FGFBP3, SPECC1L, SLX4,
ATRX, TBC1D16, DALRD3, ID2, NACC2, YWHAEP7, SGSM1, VIM, METTL14, GBX2, FAM193A, PTPRS, CNOT3, POU3F3, KLHL35, VEGFB, ARVCF, SOX2, LINC02210, E2F6, SOX3, ABL2, UBE2Q1, COPG2, AFDN,
FLYWCH1, TXLNG, SLC27A1, CUL1, TAF10, LRRC58, RP11-20O24.4, RASSF10, SPRED3, FAM219A, AC004980.10, EXTL3, LANCL2, MIA3, CRISPLD1, NTRK2, ZBTB8A, ARHGEF4, NR2F1, ARHGAP42P4, TAF3, MGC2752, RP3-461F17.1, RP11-181C21.4, PSMD8,
ARL8A, MAB21L3, RPL39P38, ZNF569, HMGB1P11, RP4-603I14.3, RGL2, MIDN, RPSAP20, QKI, ARMCX7P, PPCS, GAREM2, CSNK1E, SMPDL3A, SEMA5B, ZNF579, MIR9-1HG, SWAP70, KAZN, SALL1, CNTFR, C1orf50, AC105402.2, SKOR1,
EPHB3, VGLL4, DDR1, RPL27AP8, AC097713.5, BBS5, MRPL20, KHDRBS1, CD81, PGPEP1, ZIC1, SPRY1, MTCL3, SLITRK2, SPPL2B, PI4KAP2, BRF1, VANGL2, ELFN1, KIF1B, TTYH1, FZD3, DTX3, ASB6, NRP2,
DRAXIN, ST13P6, DCLK2, RP11-569D9.5, NAA30, PTDSS2, CADM4, RPS8, CDKN1B, ZFP64, TMEM8B, PRMT8, THBS3, NES, GNAO1, AC156455.2, RP5-837I24.5, SCRN1, CCNQ, AC096649.1, IRS2, AC105399.2, NPIPP1, PEG10, STRIP1,
ZC3H6, NPM1P31, NCKAP5, LRRC24, TMEFF1, MRPS17P1, ENOPH1, COL1A2, RP11-266K4.1, RPL17P37, FO538757.1, NKAIN4, CHST3, HES4, FABP7, APP, DSTYK, GTPBP2, MRNIP, RP11-314A20.1, RP11-11M20.2, AC010150.1, BASP1, RGMA, ST13P3,
USP32P3, PKIG, PSMD7, RP11-126D17.1, RP11-983G14.3, DSCAML1, PCDHB9, C1QTNF7, PTPRD, PLEKHG4B, PAICSP6, AC007365.4, KRAS, NRBF2P5, RPS8P10, DUSP4, NFS1, CCDC120, BOC, ARHGEF10L, RPL13AP, IGFBP2, DCLK1, EIF4A2P2, RP11-195C7.2,
OLIG3, TUBB2B, MN1, SETD6, AC093826.1, RFX3, PCDHGB6, MC1R, EFNA3, SH3PXD2B, RPL7P53, SOX21, NOTCH3, TSPAN11, RFPL3S, GRIA1, RGPD1, SNRPCP2, SYP, RP11-562A8.1, RP11-56H16.1, TMEM200C, TAX1BP1, AC008753.3, EIF2A,
ENKD1, GPM6B, SEC63P1, ZFP36L1, RP11-7F18.1, HERC2P5, ATP8B3, RFK, PHYHIPL, FNBP1P1, WWC1, SRGAP3, PXDNL, EEF1A1P41, TFAP4, ANKRD26, MGRN1, PEX26, ENOX2, CCDC174, SNX18, RP11-597D13.7, EFS, ZSCAN18, ZNF395,
RP1-15D7.1, WASHC5, ZNF554, YJEFN3, FRMD4A, CDON, DLST, TAF8, NUTM2HP, RPL5P31, SDK1, ZNF767P, HERC2P8, HMBOX1, ZNF48, DENND2A, MAGED4B, VPS37D, PWWP2B, RPL17P25, HIBCH, PPT2, CHRM5, RP11-36C20.1, ADGRG1
